PMC1297590__F2
Homo sapiens, Harmonizome dataset PFOCR Pathway Figure Associations 2024

Ubiquitination of key signaling in anergic T cells (Pathway Figure Optical Character Recognition, )

Study: PMC1297590
Link: https://pfocr.wikipathways.org/figures/PMC1297590__F2.html
Set type: pathway
Association: protein-pathway associations extracted from figures in published literature
Measurement: association by literature curation

Genes (7):
- CD28 (CD28 molecule)
- CD86 (CD86 molecule)
- FOS (Fos proto-oncogene, AP-1 transcription factor subunit)
- ITCH (itchy E3 ubiquitin protein ligase)
- JUN (Jun proto-oncogene, AP-1 transcription factor subunit)
- NEDD4 (NEDD4 E3 ubiquitin protein ligase)
- PC (pyruvate carboxylase)
